Gene set: O-glycan processing
Species: Homo sapiens
Database: Harmonizome dataset GO Biological Process Annotations 2025
Description: The stepwise addition of carbohydrate or carbohydrate derivative residues to the initially added O-linked residue (usually GalNAc) to form a core O-glycan structure. (Gene Ontology, GO_0016266)
Link: http://amigo.geneontology.org/amigo/term/GO:0016266
Set type: biological process
Association: gene-biological process associations from curated gene annotations
Measurement: association by literature curation

Genes (39):
- A4GNT (alpha-1,4-N-acetylglucosaminyltransferase)
- B4GALT5 (beta-1,4-galactosyltransferase 5)
- GALNT14 (polypeptide N-acetylgalactosaminyltransferase 14)
- GALNT11 (polypeptide N-acetylgalactosaminyltransferase 11)
- ST3GAL1 (ST3 beta-galactoside alpha-2,3-sialyltransferase 1)
- GALNT8 (polypeptide N-acetylgalactosaminyltransferase 8)
- B3GNT6 (UDP-GlcNAc:betaGal beta-1,3-N-acetylglucosaminyltransferase 6)
- GALNT6 (polypeptide N-acetylgalactosaminyltransferase 6)
- B3GNT5 (UDP-GlcNAc:betaGal beta-1,3-N-acetylglucosaminyltransferase 5)
- POMGNT1 (protein O-linked mannose N-acetylglucosaminyltransferase 1 (beta 1,2-))
- GCNT3 (glucosaminyl (N-acetyl) transferase 3, mucin type)
- ST6GALNAC4 (ST6 N-acetylgalactosaminide alpha-2,6-sialyltransferase 4)
- GALNT12 (polypeptide N-acetylgalactosaminyltransferase 12)
- ST3GAL4 (ST3 beta-galactoside alpha-2,3-sialyltransferase 4)
- GALNT15 (polypeptide N-acetylgalactosaminyltransferase 15)
- GALNT18 (polypeptide N-acetylgalactosaminyltransferase 18)
- GXYLT1 (glucoside xylosyltransferase 1)
- GALNT2 (polypeptide N-acetylgalactosaminyltransferase 2)
- GCNT4 (glucosaminyl (N-acetyl) transferase 4)
- XXYLT1 (xyloside xylosyltransferase 1)
- ST6GALNAC2 (ST6 N-acetylgalactosaminide alpha-2,6-sialyltransferase 2)
- GALNT3 (polypeptide N-acetylgalactosaminyltransferase 3)
- GALNT10 (polypeptide N-acetylgalactosaminyltransferase 10)
- ST6GAL1 (ST6 beta-galactoside alpha-2,6-sialyltransferase 1)
- B3GNT3 (UDP-GlcNAc:betaGal beta-1,3-N-acetylglucosaminyltransferase 3)
- GXYLT2 (glucoside xylosyltransferase 2)
- CHST4 (carbohydrate sulfotransferase 4)
- POC1B-GALNT4 (POC1B-GALNT4 readthrough)
- ST3GAL3 (ST3 beta-galactoside alpha-2,3-sialyltransferase 3)
- B3GNT4 (UDP-GlcNAc:betaGal beta-1,3-N-acetylglucosaminyltransferase 4)
- B3GNT7 (UDP-GlcNAc:betaGal beta-1,3-N-acetylglucosaminyltransferase 7)
- GCNT1 (glucosaminyl (N-acetyl) transferase 1)
- ST3GAL2 (ST3 beta-galactoside alpha-2,3-sialyltransferase 2)
- GALNT5 (polypeptide N-acetylgalactosaminyltransferase 5)
- GALNT1 (polypeptide N-acetylgalactosaminyltransferase 1)
- POFUT1 (protein O-fucosyltransferase 1)
- B3GNT8 (UDP-GlcNAc:betaGal beta-1,3-N-acetylglucosaminyltransferase 8)
- B3GNT2 (UDP-GlcNAc:betaGal beta-1,3-N-acetylglucosaminyltransferase 2)
- GALNT9 (polypeptide N-acetylgalactosaminyltransferase 9)
